Organism: Danio rerio
Source: Alliance of Genome Resources disease annotations
Evidence codes: IEA electronic annotation

Associated genes (1):
- lztr1 (leucine zipper like post translational regulator 1): implicated via orthology, IEA based on LZTR1 (Hsa)

Disease: Noonan syndrome 2
A Noonan syndrome characterized by hypertrophic obstructive cardiomyopathy and that has material basis in homozygous or compound heterozygous mutation in the LZTR1 gene on chromosome 22q11.
Identifier: DOID:0060580
Synonyms: NS2
Parent terms: is a autosomal recessive disease; is a Noonan syndrome
